Brain_CT2_Mgl 9
Homo sapiens, Harmonizome dataset HuBMAP ASCT+B Augmented with RNA-seq Coexpression

Set type: cell type
Association: gene-cell type associations from curated genetic association studies
Measurement: association by various assays and literature curation

Genes (10):
AIF1 TYROBP SASH3 CX3CR1 LCP2 RNASE6 MNDA BIN2 CD300A PARVG
